Organism: Homo sapiens
Source: GTRD 20.06 (part 5 of 8)
Method: at least one ChIP-seq meta-cluster of the factor in the promoter, -1000 to +100 bp from the transcription start site

Bound genes, continued:
DDX41, P3H4, ENSG00000267145, HIST1H3B, GDPD1, AL513320.1, CCDC91, PROCA1, AC112187.3, METTL25, ENSG00000280367, DMXL1, HAP1, ARMH1, APOBR, NELFCD, MYBL2, SCUBE1, ENSG00000263307, KDM7A-DT, ENSG00000263020, ENSG00000258511, STOX2, AL592295.4, AL139246.5,
RAI1, AC080078.1, TLR3, ENSG00000253383, ZNF449, CELA3B, GPR176, MARCHF5, FLJ38576, CPT2, CC2D1B, LOC100130357, AQP11, ENSG00000228350, ADCYAP1, PLA2G15, PIK3R3, ITGA2B, ENSG00000255427, ENSG00000226330, GPR153, MPV17L2, KCNH4, MIR1284, ENSG00000233613,
XTBD1, AC009779.5, CLN8, SMARCE1, ENSG00000186369, PRKAB1-AS1, ENSG00000252139, DPY19L1, CFAP184, FPGT-TNNI3K, EP400P1, PACSIN3, SNAPIN, AC110285.6, BAG4, AC108002.1, LINC01140, FOXA2, MIA, AGTR1, EMP1, GLIPR1L1, PRDM16, RIC8A, LOC112268270,
ADRA2B, UBE2E2, KCNH1, AL356488.2, COTL1, CFTR-AS2, MAZ, ENSG00000227248, ENSG00000272994, AL157762.1, ENSG00000269514, TNFRSF10B, POGLUT1, ENSG00000267303, DENND3, LST1, ENSG00000250933, ENSG00000213526, TCN1, EMB, PFKL, ENSG00000228265, AGO3, SCML1, KNSTRN,
ENSG00000232445, KATNB1, ENSG00000234931, ZNF747, SDR39U1, RPS27P30, LOC122455340, CYSRT1, NANOS3, RN7SL784P, AL356414.1, SUGP1, ENSG00000265428, RRP9, LYPD1, ENSA, MIR1976, VRTN, VAPA, STX10, PIERCE1, UNC119B, SEPTIN5, SNRNP25, ANKHD1-DT,
LOC124904154, SNORD118, ALG1L10P, DHDDS, ENSG00000280050, ENSG00000272269, ENSG00000234041, DDR2, ENSG00000111780, MIGA1, AC023790.2, BDNF-AS, RPL31P43, AC026336.3, ENSG00000229647, ZNF772, YTHDF1, LINC03051, PRMT5, ENSG00000229970, APOOL, TUBG1, ZNF142, EFNB1, HLA-DPA1,
ANP32BP1, LOC102723690, AMIGO3, DPEP2, ASNS, ENSG00000283332, AC006449.6, HTR6, ZXDB, RNU6-288P, MCEE, PLIN2, LINC02482, CAPN1, ITFG2-AS1, IFT56, FGD4, TMED2, MKKS, ENSG00000226314, CHST12, ZNF37BP, LINC02691, SNORD116-8, SPR,
LRR1, SPCS3, CEP97, KAT2B, AC122694.1, ZNF512, MIR3185, ENSG00000228015, ENSG00000277831, ZNF850-DT, PHF21A, CYFIP2, ACY3, ENSG00000235819, SPRY1, TMEM42, AC005519.1, FAM161B, ENSG00000004866, TRIM15, MAPKAPK5-AS1, MIR3181, BMPR1B, ALAD, BSN-DT,
BCL3, TPCN2, ENSG00000218586, TPRA1, BBIP1, MT-ATP8, LTA4H, MIRLET7F1, POLR1B, CRYZL2P, THAP1, DDX6, RIGI, AC004477.2, NAA50P2, NTHL1, LINC01339, RN7SKP272, MIR7-3, PITPNC1, ARHGAP20, ENSG00000232406, CTRL, TLE6, TTC38,
AC092119.3, MPDU1, ATP6V1G2-DDX39B, C22orf39, FAM177B, SNORD89, SMARCAD1, RHBDL3, NEDD4, LINC01535, PPTC7, MT1X, HAPLN1, EIF3G, GTF2I, RPS23P8, ENSG00000253582, SAXO5, ENSG00000259068, ENSG00000230555, ZNF680, MNS1, TEX38, CPB2-AS1, ENSG00000224032,
HAND1, PSMG2, KIRREL2, ENSG00000213297, ERCC8, NECTIN2, HOXA11, DPEP1, RAB5B, TMEM221, AL390860.1, AP2S1, ZEB1-AS1, ISY1, NRM, ENSG00000237004, ENSG00000278013, PPAN, ENSG00000281126, PANK1, C1RL, MTUS1-DT, RTN4R, ATP5F1A, HS6ST3,
PHLDA2, RBM4, LINC02945, RLIM, ENSG00000245526, MCM7, WDR41, ENSG00000226342, TMEM170B, TAOK2, CYYR1-AS1, STK35, CENPN, KIAA2013, ENSG00000260007, NEIL3, LDLR, EDC4, MOSPD1, AL034374.1, KLHDC8A, APPBP2, KDM5A, ENSG00000227438, MAST4,
HES2, MIR4752, EID1, LINC00629, LOC105371083, AC011481.1, ENSG00000264289, AMN1, DQX1, BPTF, TRAV35, AAGAB, PEAK3, CAMK1, EIF1AY, LARP1B, ZNF235, ARMC12, GIPC1, AL445471.2, NBPF12, LRRC75A, RNY3, ENSG00000235237, RHEB,
COXFA4L3, SCAMP4, SYCP2L, TRAPPC2, GNA15-DT, SLC30A6-DT, CITED4, TNFSF18, AP005137.2, ENSG00000268364, SNAI1, NHEJ1, TCEA1, HCG27, RINL, COP1, TBC1D8B, ZNF205, ANKRD33BP1, CNOT7, HDAC1, AL035701.1, TRIML2, ENSG00000267642, STAT4-AS1,
VWA5B2, CNTNAP5-DT, LINC00173, ENSG00000226355, LOC101929470, TSC22D2, SMC1B, KDM8, HUS1, ENSG00000280333, S100A1, SCAT8, ZNF629, AL353708.1, ENSG00000272259, AC009686.2, LINC03009, NFKBIL1, FAM47E-STBD1, GTF2H3, LOC101927702, RNU6-678P, TRAPPC8, TSPEAR-AS1, TUB,
NCOA3, ZNF460, ENSG00000226386, FHIP2A, EDEM1, LOC105371735, ENSG00000279766, BMP2K-DT, IFT70B, CCDC28A-AS1, LDHA, ZNF268, RNU5F-7P, DHRS4, GDAP1, SMG1P3, MYBBP1A, PTPRD-DT, MIR6515, GALNT1, GPR162, MFGE8, DUSP22, TM7SF2, PIM3,
NDRG1, ENSG00000273654, ENSG00000234142, ENSG00000248583, NXN, ENSG00000261886, SLC9A7, APOM, CALU, ENSG00000250417, RPS6KA5, LTV1, LINC01960, TNFSF9, PITPNA, ZNF575, RN7SL57P, BLOC1S5-TXNDC5, ATP9B, H4C13, HNRNPUL1, ZNF805, FOXA1, PPEF1, RUNX1T1,
OPRM1, CT70, TRIM56, VDAC1, SNORD25, LOC102724877, PLCL2, CFL1P1, HCFC1R1, LOC101927259, CD80, ZNF428, GRSF1, FBXO11, LINC02140, DHX8, ZNF81, AC005785.1, C1orf54, TRBV13, POLR3GL, SYT7, ENSG00000214439, TRIQK, NKX6-2,
PLAC1, CIAO1, PRSS16, CSE1L, MBLAC2, AC121338.2, UNC5A, CPAMD8, BICRAL, ZNF26, AIPL1, KIAA0513, PGRMC1, ENSG00000236456, PIGU, HNRNPC, H2BC7, NTNG2, IFT43, CDR2L, CHAF1A, ENSG00000224063, hsa-mir-423, CR392039.4, MPV17,
AOX1, NXF1, LYL1, PKIB, ITGA10, OST4, SELENOK, MOCOS, FBXW5, ARMH3, MIR942, ACAP1, MACC1, MB21D2, ERRFI1, GALNT6, HOXB-AS3, PTX3, SACK1E, MIR519B, H2AC6, SNHG20, CRAMP1, MIRLET7IHG, SLC16A14,
OXA1L, C14orf132, UNC5B-AS1, CORO1C, PDCD2, ENSG00000221514, LOC107984784, SLC35D2, TIAM1, RNA5SP216, LONRF2P1, CD63-AS1, ISYNA1, ZNF878, ENSG00000235084, ABCG1, RPL35AP37, WRNIP1, DNAH6, SALL3, OSBPL7, PMS2P12, NXPE3, PDE8A, FKBP9,
NRDC, SAMD5, DLK2, FITM2, CENPB, TBC1D10B, MOCS2, Z82244.2, IFIT2, ENSG00000257718, PPP2CB, ENSG00000237054, NUTM1, COPB1, AL356309.2, ENSG00000159247, CSAD, BCOR, ING2, ENSG00000237092, NEK11, LINC01968, C11orf68, TMEM200B, IGFN1,
RER1, TUBA4B, PSMA2, ENSG00000225370, JOSD2, CBR1, GRWD1, LOC124900229, PARM1, TMEM59L, B3GNT7, CU104787.1, ZNF277, TFRC, RPSAP46, TBX10, GLCE, TRDV3, FANCM, AC015726.2, ADAM11, ENSG00000260123, AC138393.3, PAPLN, AC091053.2,
STRADA, PKP2, AL157813.1, P2RY1, SLC39A9, EXOC2, FOXRED1, B3GNT3, MRPS30-DT, CD33, SPPL2B, LRSAM1, UIMC1, AL137060.3, AJ003147.2, ENSG00000215483, SNX32, TRIM5, DHX29, CNBP, ENSG00000226068, DDX11L17, MAP3K5, ABHD2, NBPF9,
LOC101927687, PDE4C, ENSG00000280129, AC124312.2, ANKRD17, CLU, LOC105376892, CD69, SUSD5, ELOB, DAAM1, TUBB2A, PTK7, DANCR, PIAS1, GEMIN7, RNU6-833P, AC103925.1, RARS2, LOC285804, AC087627.1, ENSG00000279397, AC007228.2, ZBTB5, NOC3L,
LIF-AS2, TNS2-AS1, CENPT, RN7SKP260, GPSM3, FURIN, ENSG00000259702, USPL1, ZC3H11A, USP32, GGTA1, HDAC11-AS1, GPR141, Z94721.1, LPCAT1, HERC6, ARVCF, AC010422.4, PIGZ, THSD4, ENTPD2, CFAP298-TCP10L, RBM26-AS1, ENSG00000276685, AC100778.2,
SLC35F1, KCNQ1OT1, IBA57-DT, ANAPC13, SUMO3, MTX2, RAPGEF1, PCOLCE-AS1, KREMEN1, GALNT17, MIR6769A, ENSG00000268849, HELB, MTND6P29, KCND3, ACOT11, GNL2, SFPQ, ROBO2, TRIM34, C4orf46, WNT16, AC111149.2, MYADM, PPP2CA,
ADM2, MACROH2A2, SRP19, GNAS, CLDN14-AS1, FHIT, ENSG00000236750, RGS7BP, ARF5, LHFPL5, SIGMAR1, PLCD1, AL135910.1, BCLAF1P2, SERINC5, MCOLN3, MAPK10, CD3D, ENSG00000145979, LOXL1, PCBP2-OT1, GOLGA8N, REEP6, SCLT1, SMPD3,
LINC00667, KGD4, VPS29, IFRD2, ENSG00000234494, BISPR, DBNDD2, CREG1, ZNF547, ENSG00000260475, BCAR1, ENSG00000203706, FNDC4, CCNI2, HBP1, HAUS7, CLK1, TCF19, ZNF415, ENSG00000235586, ZFP69B, LRIG2-DT, FBXO28, AC104123.1, PIPOX,
CRIM1-DT, UPF1, AL354726.1, C16orf46-AS1, IMP4, ESRRG, MT2A, AC010336.1, ENSG00000232848, EMC2, CDA, TECPR1, NECTIN3, CDH4, ZHX1, WDR70, GALM, PVALEF, COL25A1, ENSG00000279255, CYP39A1, NR1D2, AC068985.1, ENSG00000278893, SUMO1,
ISG20, AKR1E2, RNA5S12, ITFG1, SNHG29, POMGNT1, CNOT2, ADCY9, AC009487.3, NCBP2, ADGRE3, ELP6, CASP7, AFMID, SAP30L-AS1, RNU5A-8P, ACBD7, RPS2P46, RHOF, AFG2A, MRM3, PSME2P3, RNU6-1236P, PDZRN3, SSPN,
FYRD1, RNU4ATAC, CRAT37, CHMP6, MIR449C, CISD2, CCDC144NL, ZNF700, TPT1, NEXMIF, FAABTP, OLFM2, SRP68, HS1BP3, YKT6, TIPRL, UGDH, LINC00680, WDR5, AL512288.1, LCT-AS1, TMEM53, GK5, LY6G5C, ENSG00000272967,
ENSG00000272969, S100A5, AC090791.1, PHLDA1, ENSG00000278922, CPLX2, TIMM22, AC005225.2, SLC35D1, DLD, AC018442.2, ENSG00000267740, PTS, H2AZ2-DT, ADAMTS12, AC084018.1, SH3TC2, PDE8B, CELF6, ZNF682, C3orf52, GLMN, PIF1, IFIT5, CNTN4,
SZRD1, CNRIP1, ZNF398, ABR, PSMD12, LAPTM4B, ENSG00000231231, TLR9, RDH13, ENSG00000273677, AC004869.2, GEM, WWC3, TMEM209, RPUSD3, TBXAS1, ZNF818P, AGPAT2, DUSP12, C12orf57, MIR210HG, RHPN1-AS1, LINC01843, SYNGR3, LRRC59,
AEBP2, LMO7, LINC01018, LOC124906143, BCL2, AC007405.3, PSTPIP2, CREB3L1, SPARCL1, CLYBL, AL589642.2, ANKRD20A11P, CNIH3-AS2, NOCT, MIR548H1, RIPOR1, TANC1, RTEL1-TNFRSF6B, BX539320.1, ABHD17C, CDK5R1, LOC100507250, MIR4672, OAZ1, TMEM198B,
UNC79, RRP8, ENSG00000259943, LSP1, LINC01738, CENPV, ENSG00000229947, XPO4, TAF1C, MYB, GPS1, GNAO1-DT, ZNF593, ENSG00000278928, RNF24, PDXK, ATP6V1G2, USH1G, ENSG00000188850, VMAC, DYNLT3, SLC44A3-AS1, SNX21, ZRSR2, MUCL1,
MEGF8, BOD1L1, ENSG00000237947, ZBED5-AS1, AC062015.1, ENSG00000271149, PAN2, BIK, BMP8A, ENSG00000275945, LOC107986837, INTS11, FAM120A, AL731577.2, RNU6-488P, HCCS, ZNF385B, MKRN1, TLE1, RPLP1, ENSG00000245662, ENSG00000275645, METRN, EBF3, UPF3B,
GTPBP1, UBA2, ENSG00000263682, SLC75A1, ENSG00000261071, AL139412.1, ENSG00000234062, IER3IP1, MAFTRR, HINT1, CKAP2L, OR5P3, SDHB, GABBR2, ENSG00000279859, RASSF9, IRF2BPL, TFEB, MACIR, AMMECR1, NKX2-2, DNAJC2, AL353740.1, ZNF667-AS1, S100A3,
AC006058.3, TDRKH-AS1, ENSG00000267699, AL592494.2, RNF20, RNU4-1, POLR2H, CARNMT1, BAG2, PRRG3, BCAR3, CERS6, SPAG8, SNORD117, NAA40, BRPF3, SREBF2, LRRC53, MAP2K3, DCTN1, ZBTB16, HSPA4, AC099066.1, DOK1, SYK,
HSPA5-DT, METAP2, SLC8A1, LOC124903852, LINC01502, OLIG2, PRR36, RPL38, ENSG00000259424, VTN, MYH11, AC009495.3, AC123912.2, ENSG00000257941, GNB1L, PRRG4, PTAR1, ENSG00000241418, ENSG00000274322, AC074032.1, GNAI1, PGAP3, TRAPPC10, TMEM14C, WNT1,
LARP1, RACK1, ENSG00000258793, STK26, ENSG00000267395, AC104564.3, ARSI, SRP54, TMEM121, TTC1, ENSG00000230138, SEC62, RPAIN, POLA1, HK3, OLIG1, LOC105376805, OVOS2P, AL359643.2, RNU6-1160P, MIR5787, CTU1, ADAMTSL3, DPF2, TMEM273,
ULBP3, DUSP19, SYTL3, BRD2, B4GALT6, RAB22A, PCDHA3, RPL31P4, BTK, MIS12, CRIP2, RAB37, LRRC38, PLEKHA8P1, ARMC10, URAHP, ATP1B2, CIMIP6, P2RY2, TENT5A, LOC105375743, KRTAP13-2, MTFR1, AC138207.4, VAMP7,
RAD51AP1, PBRM1, SALL2, AC078802.1, ZNF425, ENSG00000256646, ZMYND15, TMEM231, BSCL2, ENSG00000233684, GNAI2, FSCN3, AC004771.3, CYGB, FCHSD1, TTC24, NAGS, MTPN, MRPL50, IMPA2, GRIPAP1, RHPN2, SCNN1G, ABCA7, SMIM36,
PPP2R5E, GATAD2A, ENSG00000251078, ENSG00000273015, ELAVL1, LOC124900372, TMEM171, LINC01609, PBX1, PDLIM5, AP000640.1, ENSG00000270084, TM6SF1, SNCB, ZEB2, SYNJ2BP, YPEL1, CS, PIN1-DT, SLC36A3, ENSG00000230331, NUCB1, ATXN7L3-AS1, ENSG00000271612, LRRC14,
ZSCAN9, CAB39L, TMEM168, EFHB, ENSG00000283201, DIAPH1, C4orf36, NDUFA2, PSMG1, PCOLCE2, ERMN, CENPI, AC092140.1, ENSG00000230438, CEP85, ZNF568, ACAA2, ENSG00000262633, AC125613.1, ENSG00000166848, RNF144A, AC011518.1, MTRNR2L9, AC051619.7, FAUP4,
NACA4P, ENSG00000215398, LCP2, TRGV3, ENSG00000270347, GLRX2, IER2, ARRDC2, HERC2P2, SOX2, MIR4322, BLVRA, APBB1, UBE2V1, CGN, ELOA-AS1, LINC00973, MIR4300HG, GSK3B-DT, POR, FAM32A, SMAD9, STYX, RAC1P8, YIPF4,
NFYA, CACHD1, AC090023.2, KLHDC9, NEK8, AP005432.2, AL137071.1, FAM225A, ARL5B, SAP30L, CCNE2, PEAK1, GFY, PPP1R10, TAF3, UBE2V1P7, RIN1, KDM4A, MIR132, BX072579.2, GPR78, CARM1, ATP9A, ATP5MFP1, TGDS,
NBR2, NOD2, RPS4XP16, P2RY6, MTA3, PER3, LIG3, RN7SL382P, TMEM135, ZNF22-AS1, RIPK2, PRRT1B, PEG3, CD28, SH3TC2-DT, LAMTOR5, AC007557.3, ASS1, MCTS1, RAB7A, ENSG00000227634, SRD5A3, VANGL1, AL590867.1, AC022364.1,
FAM185A, SNORA52, RFNG, RIOX1, ENSG00000235422, AC008734.2, ATF5, ENSG00000278876, DCTN4, IVNS1ABP, CYP27B1, PRSS12, CYKILR, MRPL17, ENSG00000256211, RASL10A, ENSG00000261553, KLHL4, VPS51, LONRF1, SBF1, GBA2, THOC6, LOC100506405, CKAP5,
RAB1B, CAMTA2, ATP8B1-AS1, POLB, ARHGAP42-AS1, ENSG00000176912, RHBDD3, LCMT2, ENSG00000238164, RAB24, CRYZL2P-SEC16B, ENSG00000256083, ATP6V0A1, IWS1, ANKRD26, FAM124A, AC114488.3, CCDC47, LINS1, JPH1, ZNF337, MYO5C, ENSG00000226580, NRIP3, MX1,
PGBD1, METTL22, SUMO2P12, TTC23, THTPA, BRI3BP, TMEM102, ENSG00000234645, TGM5, SFXN3, AC108868.2, TAX1BP1-AS1, ENSG00000235052, DAG1, PDHB, MYOCD, FAM222B, AL583722.2, ENSG00000269968, ENSG00000231424, LPCAT3, ENSG00000253227, PALS2, AHRR, GTF3C4,
CXCL3, CALCRL, LYRM7, MBD3, RUBCNL, ENSG00000262692, RNU6-841P, SPTSSA, CDYL2, ENSG00000213046, PCDHGA10, LINC02048, AL022157.1, PNN, PC, P2RY12, PYY, DLG1, RNU6-821P, EXOC5, GTPBP2, MIR3661, C2orf76, RNVU1-3, ENSG00000267370,
MPP4, FBXW2, UBXN11, TWIST2, ARHGAP29-AS1, POLR1C, STX1A, DNAJC6, PSMD11, RBBP5, SUSD6, COX16, HECW1, PSMB7, SCN4B, ZNF561, ENSG00000253455, CD2BP2, ATXN3, MIR1245B, CDC40, ENSG00000279491, EDNRA, MYOM2, ACTL6A,
HSF2BP, AL355803.1, MTG1, NPHP3-ACAD11, CEACAM1, IZUMO4, THEM4, LINC01336, DCP2, AKR1B15, CTXN1, AXIN2, DDX39B, PARVB, RPS3AP18, ENSG00000269954, NUMA1, BEND3, TTC4, CEP72, AC016383.1, SLC25A53, CDK11B, BLZF1, TRIM14,
SWSAP1, IFT122, ETV3, ENSG00000250654, OLFM3, LMBR1, ATP5PDP1, ENSG00000228626, HYMAI, KRT87P, EVC, ENSG00000236021, TPTE2-AS1, AKR1A1, GPS2, SORBS2, CEROX1, MIR3190, E2F4, ENSG00000274579, PEX11A, ZNF286A, KIR3DX1, LMTK1, ENSG00000258924,
GKAP1, ENSG00000237352, YAE1, SUZ12, SMIM20, IPO11, BANF1, SNORD69, RNU6-362P, ENSG00000272277, RELL1, TMEM18, TRIP6, ENSG00000217801, BCL7A, ESAM, ENSG00000264845, SSTR5-AS1, HGS, STX1B, NUP133, SYN3, IER5L, AL049796.1, MIR4512,
PIWIL2, TTLL10, MBD6, DGKQ, ENSG00000276141, KCNK9, KRT223P, KCNJ2, RNA5SP351, DNM1, IMMP1L, EHBP1-AS1, PIK3CD, ARRDC1, AL645939.4, ENSG00000276185, PRDM6-AS1, LRP5L, TYW2, ENSG00000230910, TXNDC9, GMCL1, TMEM39B, GMPS, FOXN4,
ENSG00000257953, NUP93, RPS27AP6, LRP2, GALNT3, OAT, ENSG00000254313, CAMSAP3, KISS1R, EBF4, LOC124901355, GBX1, PRR12, NLGN1, ARFIP2, AC010894.3, TMEM266, TNFRSF13C, KLRG1, ZNF419, ADSS2, RPS6P17, MYPN, ENSG00000234685, FAM234A,
H3C13, ENSG00000272734, AC145207.2, ENSG00000266865, MAP4K2, ENSG00000225777, AREG, IRAG2, PPP2R5B, ENSG00000176222, STARD4, MLH1, OGFOD2, ENSG00000228782, ENSG00000267179, C17orf107, AJAP1, FANCD2, ARFGEF1-DT, SACK1D, PGCKA1, AC008840.1, AP000350.5, ITGB1-DT, LRP3,
RAET1L, NR1D1, AL161785.2, TTC32, SNRPN, AC005759.1, ENSG00000280277, HMOX2, ZNF581, MSC, AC233992.3, AC135279.4, ENSG00000215283, ISOC2, ENSG00000267662, AL133551.1, PEX39, APCDD1L, EFCAB13, PELO, FST, FBXL3, MEAK7, TET1, VMA21,
LOC124900524, MIR4482, TMEM63B, SLC66A1LP, COL11A2, MT-ND1, KCNK6, SIX6, BTG2, LOC105379224, NDUFAB1, TOX-DT, H3P33, TRAPPC11, POLR3B, NCAM1, ZNF284, RBBP6, ANKRD49, PRRT4, C19orf33, CAPRIN1, KLHL35, TSPAN15, RPS15AP11,
ENSG00000228043, MTMR9LP, AC009093.6, ZNF567, SUGT1P4-STRA6LP-CCDC180, AL450469.1, APOBEC3C, STYK1, TAPBPL, RNU6-728P, AL512625.2, INTS15, ENSG00000280890, SLC38A10, FAM241B, AC137834.2, ESRP2, MIB2, ENSG00000283451, ENSG00000235501, POLR2J3-UPK3BL2, TAX1BP3, PDCD6IPP2, TSHZ2, VPS26C,
IGLVVII-41-1, CREB1, IL6-AS1, LYRM2, MT-TF, PDE9A, ANO6, SRGAP3, TUBAP10, ENSG00000225510, KIF16B, TOMM7, USP35, GFPT1, AC108673.2, HEXIM2, EFHC1, STARD6, PDGFA-DT, TMEM92, PIGF, BMAL2, PHAF1, CEBPB, TMEM72-AS1,
RPL5, AC006504.7, PPP1R13B, MYO1B-AS1, DENND4B, ENSG00000254223, KNDC1, AC019197.1, AC010205.1, FGFR2, UBQLN4, SPARC, ENSG00000235214, TCF7L1, AC142472.1, LRRC7-AS1, LDHD, KCNE1, ACTR1A, RGL4, ARV1, LOC101927608, IGLV4-69, RNU7-195P, EIF3J-DT,
RPL41, POLI, AL662844.4, WBP1, IFTAP, SLC15A3, UBXN10, NPRL3, C8orf44, YBX2, ENSG00000169084, FAM178B, SYCE2, H2BC16P, DDX50, NUDT19, CRYGS, RGS16, CDKAL1, RNF157-AS1, UTP23, AGO1, KANSL1L, BNIP3P16, OCIAD2,
TTBK1, UBAP1, AC079949.2, ENSG00000261235, LOC105371240, ELOVL3, KLC4, C3AR1, PRSS22, MIR5700, TIMM50, LRRC42, BRSK1, GALNT7-DT, BYSL, ENSG00000251537, U2AF1L4, POLN, CCDC87, ZNF423, TGIF1, SNORD36A, MIR4257, RNF123, QPCT,
ZNF587, CHN2, KIAA0232, EVI2B, C18orf54, ABTB3, CCDC69, ZNF14, AC093512.1, MINDY2-DT, ENSG00000251151, CDKN2AIP, ENSG00000217686, USP2-AS1, BLTP3B, SYN1, WDCP, ENSG00000256950, P2RX6, IRF2BP2, XXYLT1-AS1, TRAK1, CCDC33, ENSG00000245281, TMEM179,
STK4, NCEH1, ENSG00000233456, MBTPS2, SMPD4BP, CLDN1, IKBKE, FBXO42, LOC105378933, RTN2, LOC124906712, AIF1L, ACTA2, TRPC4, ENSG00000261459, RAB40C, SPACA5, PCDHA2, OSGIN2, ARHGEF37, FNDC7, ENSG00000256128, HDHD5-AS1, TMEM205, SEC1P,
WASHC5, SEPHS1, CARD11, ENSG00000265118, FBXO46, P4HA2, MAP3K15, CHRM3-AS2, MIR3972, DERA, C3orf49, TOPORS, NAGLU, TWF1, GADD45B, PRKAG3, RTN4RL2, ENSG00000234350, IRAK1, ENSG00000233529, PPA2, AL450992.1, CPD, USP22, FAM90A1,
ZNF276-AS1, ENSG00000272410, ENSG00000265342, MEF2C-AS1, ENSG00000260806, MTF2, AC003685.1, DNAH10, SLC35G2, NDUFAF4, SEPTIN7P9, SLC25A27, TNFAIP8, ENSG00000276706, SLC22A17, CCDC196, AC007375.3, SPOCK2, ACTR8, IZUMO1, TP53I3, SCHIP1, ABHD12, CCDC177, RNU2-2,
SDAD1P1, JMJD1C-AS1, HILPDA-AS1, ZNF652-AS1, IQSEC1, LIFR-AS1, PTPN13, CCNF, ALKAL1, ENSG00000279063, FTSJ3, STRN4, NGLY1, TMEM115, LNPK, RTL5, NKTR, AC005609.5, TRAPPC2B, CALM1, PAX8-AS1, ENSG00000275908, ENSG00000258691, NEU1, FAM20B,
RASSF8-AS1, WASF1, LDLRAP1, CEP78, L1CAM, USP47, AC242426.3, ENSG00000215154, GNB4, AC090607.5, NCK1-DT, EPB41, AL645608.8, STIMATE, TRAJ56, C10orf143, RN7SL600P, KRTAP5-14P, FSTL5, CFAP70, GTF3C2, ENSG00000255819, DISP3, ZNF706, NKILA,
AMZ2, DNAJC14, NDC80, MSC-AS1, ENSG00000281881, OPRL1, SCOC, SSPOP, ENSG00000225905, AC104961.1, RAB11B, TMEM80, ENSG00000202360, PMEPA1, TMSB15B, ENSG00000262304, LIPT1, DENND3-AS1, CYP51A1-AS1, AGTRAP, ZNF583, ENSG00000282527, TNK2, UFC1, EFCAB8,
ENSG00000266036, PMS2CL, ATP5IF1, KCNH2, AK3, RSU1, TRAM1L1, ENSG00000277466, ENSG00000233547, KRABD3, BZW2, PRKAR2A-AS1, ARHGAP11A, NPB, PRAF2, STEEP1, EPS8L2, GAS2, POGLUT3, RNU6-993P, ENSG00000278678, CAMKK2, FASTKD5, GNPTAB, GNG12,
NFRKB, LINC00254, AL161421.1, AFG3L2, AP002478.2, AKNA, SLC12A2-DT, KRTAP4-6, MSH2, ENSG00000238266, SLC7A1, RBMX2, MIR4740, NTMT1, CAPN12, CENATAC, KLC2, PSMB8-AS1, SLC29A4, SNHG32, NELFA, SNORA53, PAPOLA, DNAAF8, TTLL5,
VPS39, ENSG00000267185, ENSG00000253819, MT-TR, RPLP2, AC007663.3, MIR6759, SEH1L, ENSG00000255517, SLC4A8, FILIP1L, BABAM1, PRKAG2, GUCY2F, CACNA2D2, QRSL1, RNVU1-4, PEX26, BAALC, SHLD2, UNC93B1, AC133065.1, ENSG00000272170, SNORA80B, LINC03065,
RPS4XP20, LRRC8D, MIR142HG, ENSG00000227028, POLR1A, RPL22L1, WBP2, ZNF25-DT, CX3CL1, MANBA, PYGB, HEY2-AS1, SMG1P4, UBL7, ENSG00000261067, DMC1, LMAN2, CCNA2, ENSG00000273249, LRRC37A3, FCGR1BP, SLC16A13, MAF, ENSG00000226767, FLT3LG,
TMEM229A, CLMP, ENSG00000261717, DERL3, ENSG00000268731, WNT2B, IL18RAP, ENSG00000223475, AC012150.2, AC010542.2, RAB10, MTND6P6, JTB, GTPBP6, SLC16A12, ALPL, SCAMP3, ZNF837, RBL2, WDR24, SNORA26, IQCE, PCSK7, OTUD1, AC104662.2,
ITGA3, PDIA5, AMOTL2, GALNT15, LINC01623, PSME1, PHF8, MIR759, PGLS-DT, RAD9B, LINC00158, RNU1-1, DCN, CFL1, AC022613.2, DPH1, ENSG00000258754, SLFN13, MIR3187, BAZ2B-AS1, STK17A, AC005383.1, ISCA2, ADAT3, RN7SL521P,
AL513477.2, AC019254.1, ADNP2, MR1, PCDHGB2, CAMLG, MIRLET7A1, GPALPP1, NWD1, AC011700.1, INSYN2B, CD101-AS1, LINC00870, CHGA, ENSG00000267299, ENSG00000226856, OSGEP, ITGB7, ENSG00000242759, MTARC2, ENSG00000264834, RAP1GDS1, GDI2, ZFP69, BNIP3P26,
LINC00330, DNAI1, C9orf43, TRIM23, CLEC12B, GULP1, AC087623.3, ZZEF1, POLR3H, VAX2, COMMD4, NFE2L1-DT, KLHL8, LURAP1, MBNL2, LOC101929268, LRGUK, LOC124904522, RPL10, TMEM184B, SYS1-DBNDD2, FRG1JP, VDAC1P9, GAB1, DLG2,
ZNF780B, MAGI2, NFXL1, OR4K16P, SYT1, CHGB, RHPN1, AL442638.1, AP003031.1, ENSG00000260702, ZNF252P-AS1, IFT20, SNORA23, ACAT2, NDUFA12, SIGIRR, TNFSF14, STAC2, DZIP1L, EGLN2, LACTB, MT-TL2, RFC2, AP000936.1, SNX9,
INPPL1, PTPRM, SETDB2, CKS1B, FOCAD, NEIL2, ELOVL7, LINC01097, AGBL5, SEPTIN7, ATAD3B, ACTR1AP1, HPF1, AC147067.2, SRGAP2C, ENSG00000279152, ENSG00000247570, ZER1, AC004908.2, BCAS3, TSC22D4, YIPF5, TRIM33, TANK, LURAP1L,
LINC02749, FAM169A, NICN1, CHAD, TMEM51-AS1, AL022315.1, CCSER2, SLC19A3, S1PR5, FAM13C, PROCR, LRRC2, H3C6, NT5C, BCAT2, AC006026.3, DEPDC1, CUEDC2, AC001226.1, AC134682.1, CTNNBIP1, CZIB, ZNF529-AS1, ENSG00000267174, NAMPT,
HPS6, FAM120AOS, CACYBP, BUD13, MANEA, TACC1, ENSG00000268266, NEK2-DT, RFX5-AS1, HLTF-AS1, TXNRD1, COXFA4, AZIN2, DLX2, AC090115.1, TRIM4, S1PR4, MED6, ZNF559-ZNF177, LIAS, RN7SL471P, ENSG00000237797, RANBP17, DLL4, JKAMP,
CREBZF, CSNK1G2, PHB2, PRSS56, PRDM10-DT, PAF1, SERPINI1, MAGED2, STOX1, AL390816.2, AC087439.1, AP2A2, RNA5SP304, RPRML, WASF3, PRPF40B, AP3B1, LINC02093, CGB1, ENSG00000261226, TBCEL, CEBPZ, GAB3, ENSG00000235513, ZNF316,
CECR3, ENSG00000242444, ENSG00000154874, ENSG00000250400, AL109614.1, CAND2, NFKBIZ, ENSG00000232202, NKX3-2, CFAP141, ENSG00000264070, NKAIN3, DDX55, GIPR, SHISA8, BMS1P1, ABHD15, MT-ND4L, C13orf46, HIBCH, FAM217B, PPIAP10, MIR4276, ACSL4, SCRN2,
ENSG00000235121, SERF2, MAN1A1, IFT27, PMM1, DUSP13B, SF3A1, FAM91A1, ENSG00000228839, SSR1P2, APOBEC3B, NUP62, GNA15, ATP10D, LINC02947, PLPP2, COX10-DT, PEX6, STARD3NL, TMEM175, FANCE, GLIS3, B4GALNT1, ENSG00000257531, ENSG00000225216,
ENSG00000257830, CNBD2, NEK5, UQCC1, ZNF808, ITGA8, ENSG00000279113, USP34, ENSG00000226747, DLG4, CDCA4, SEC31A, DAZAP2, CORO2A, ENSG00000265888, KCNK7, LOC613206, ENSG00000255730, CD151, RNVU1-7, CDK14, SSR4P1, NACA, IL12A, NAV3,
VDAC2, LAPTM4A, ENSG00000197744, AL512380.2, DNAJB5, AC145285.3, MIR548AU, SUSD2, ENSG00000279464, LINC01366, PRPF19, IRX2, SOCS2, ENSG00000227986, ENSG00000266844, ATRN, ENSG00000232352, CSGALNACT1-AS1, SRSF5, AC068792.1, ENSG00000258620, ENSG00000257808, EMP3, ZNF738, H3P32,
TFCP2, EHHADH, RUSC1-AS1, ZBTB14, AC092265.1, FGFR1, CD27-AS1, CRELD2, RNU2-5P, SOCS4, TRNP1, SLC33A1, ZNF790-AS1, PDXDC2P, ENSG00000260650, ZNF573, AC009041.4, SEMA4G, DEK, ARHGAP5, AC007686.3, ENSG00000267144, COX20, APOC2, ADM5,
GTF3C6, ENSG00000231471, STC2, AC073314.1, ENSG00000236514, MRPS25, SNORA14B, RBM15B, EIF5A, DAD1, EIF3L, ENSG00000250299, CAMK2N2, GPD1L, EXD1, AC016590.1, HOXB6, SPATA12, ZIM2, SNORD59A, ALDH1L2, RBMXL1, ARHGEF40, CIZ1, DBF4,
CHRD, SUMF2, RPS14, PCLAF, LOC122526780, RFC5, ENSG00000279198, SPAG5, AL121852.1, CYP2W1, STEAP1, SYT14, PHLDA1-AS1, AC079313.2, MIR5684, ZFYVE19, AC016876.3, VIRMA-DT, SLC14A1, RAB38, NBPF3, LSR, ENSG00000258711, ENSG00000158747, ENSG00000269458,
MIR4769, RIBC2, ENSG00000259775, COL25A1-DT, ZNF554, OIP5-AS1, RNU6-658P, CT66, ENSG00000278020, YBEY, GBGT1, AC024909.1, STUB1-DT, AC023794.6, RPEL1, ENSG00000271857, LINC01126, DIXDC1, PRNT, PRDM8, ARHGAP18, FOXL1, ENSG00000267737, AC009093.2, TAF4,
PLAC9, ZBTB20, AL596087.3, ENSG00000233975, CHD1, ENSG00000259375, TIPARP, EDN1, PERM1, C5AR1, JMJD4, MFHAS1, CDAN1, ENSG00000279884, SPEG, APOL3, CES5A, TBC1D17, WAC, LINC02532, SUCLA2-AS1, ENSG00000227195, PANK3, ENSG00000261220, STXBP5,
ZDHHC8, LINC00601, ENSG00000227495, AP4M1, CNR1, IGSF3, PHLPP1, TMEM161B-DT, AC091096.1, SMAD5, TMTC4, STX5, STXBP5-AS1, PLK2, RNU6-1299P, EPPIN, VLDLR, AC034102.6, SGPP1, HAUS5-DT, POMP, LRFN2, COASY, PPP6R3, TAF1B,
SPECC1L-ADORA2A, NKAP, GRK6, KBTBD4, RXRB, MIX23, SNORA8, AIFM1, CCL22, WDR5B, ELMO1, ZNF691, NBR1, ZNF442, MIR4787, ZNF662, KPNA2P1, RNF32, LINC01537, VASP, ARHGEF10, ENSG00000267375, ENSG00000279029, ERI1, ADTRP,
SPATS2, TIGD2, U8, ENSG00000270330, PRKCB, LAS1L, RMI2, ENSG00000271880, SGCG, ITGAM, CBX3P2, ENSG00000151611, ENSG00000246877, MARVELD3, PDZD4, LINC01278, DENND4C, ENSG00000277108, ENSG00000255073, TPGS1, ENSG00000231711, PPP1R16A, MIR17HG, ENSG00000196605, C22orf42,
AKAP8L, SNORD26, PRDX5, CCL26, ATP5MJ, ENSG00000269800, ZNF776, ENSG00000233659, CHKA, MRPL20, RNF8, ENSG00000267582, EEF1B2, HMCN1, AP005482.3, EIF2S2, BPNT2, CKLF-CMTM1, SLC2A5, MINK1, CPLANE1, EEIG1, ENSG00000258777, CDKN2D, ZDHHC20,
AC051619.6, ENSG00000064489, SC5D, KRTAP4-5, TSPAN31, AL645608.1, AC006116.9, ENSG00000271576, MORC3, ENSG00000278217, PLTP, SCARNA2, SLFN12, FBLN5, ARPC2, PRXL2C, CXorf38, SKIL, ZBTB17, AL591845.1, EIF4G3, SPTAN1, GDE1, CDCA7L, SALL4,
TMOD1, TMEM114, HCG18, ATG14, RABEP1, ENSG00000251535, ZNF473-AS1, HDAC4-AS1, ENSG00000231154, TRAF6, H1-5, C11orf42, SLC12A5-AS1, ENSG00000277737, MLEC, UMLILO, TMEM178A, METTL14-DT, PTBP2, STX6, KLF10, GBX2, PUS3, LINC01013, EPHX1,
AL049780.1, CACNA1A, ARHGAP22, ZDHHC6, ENSG00000231770, ZDHHC5, AL391262.1, NOX3, ENSG00000270513, GAS6-DT, VRK3, RFTN1, SMNDC1, ZSCAN1, GAL3ST3, GRM2, ENSG00000266202, ASB1, KIF7, MSANTD4, VAMP4, MTMR2, DIP2C-AS2, AC243585.2, HES4,
WRAP53, SLC6A20, MTREX, WHSC1L2P, LMCD1, ENSG00000224311, C19orf12, LOC105370061, PCMTD2, LOC105375924, MIR193A, HOMEZ, GNG2, MIR615, LYRM1, MIR6855, SNU13, IQCB1, AL445223.1, TRIB2, AP003071.1, ZC2HC1A, NDUFS7, ENSG00000236816, CALD1,
GNB1, NOA1, DDC-AS1, POLR3A, SPSB4, NAV1, ENSG00000227036, GGA3, MAP3K14, LOC105371430, ENSG00000263934, SLC18A2, CTSO, MTARC1, MTND2P14, MRPL38, TOP3B, TDP1, AL450345.1, C6orf141, C22orf23, CHRNA7, TSSC4, ADK, SNRNP35,
ENSG00000252011, OSBPL1A, ACTMAP, ATPSCKMT, HSPD1, AOPEP, RPPH1, AC007491.1, ARIH2OS, CXXC5-AS1, AL365356.3, SLC45A4, MIR3189, ENSG00000246334, MDFIC, ZSWIM9, PSMC3, ZNF726, GRK5, MAPK9-DT, MEMO1P4, FBXL18, AC112220.2, TMLHE, ENSG00000254893,
ENSG00000283352, DICER1, AL161431.1, LINC01011, ENSG00000271991, LINC02128, ZNF879, HPSE, LOC101928924, PLK1, ZSCAN20, AC009118.2, ENSG00000227110, ENSG00000259498, SATB1, GATA2, AL592430.2, MSI2, ENSG00000233117, NAPEPLD, RABL6, GPR6, GDF1, COA6-AS1, NECAB3,
MTCH1, PCGF3, SMTN, RPS6KA1, SCMH1-DT, CLUH, AC005256.1, AC012358.3, FZD1, BTBD19, MRPL54, HSD17B10, ENSG00000276229, MAP1LC3A, ARID4B, POLR3C, PRR11, SALL1, ITGA7, ARHGAP15, LOC100419318, ENSG00000272562, UBE2H, ENSG00000254791, GATA3-AS1,
OBSCN, AVIL, ENSG00000268750, RAPGEF5, FAAP20, BARHL1, GP9, TMEM107, AC099684.3, UTP15, ENSG00000257043, ENSG00000279410, LOC124900237, BRINP3-DT, SNW1, NEXN, AC008805.2, SLC2A11, CISTR, LOC124900638, DENR, PRPF39-DT, HCG20, ABCA1, CCDC181,
ATP6V0B, GLI1, KATNA1, PIAS4, AC051619.8, AP003500.1, UNC13A, KNTC1, ENSG00000276678, RNPC3, S100A4, SRGAP2B, TSNAX-DT, ISM1, IKBKB-DT, ITPKC, TRAPPC9, ENSG00000280717, SGSM2, TOMM22, EFEMP1, NKX2-3, IFNGR1, ACSF2, CBX1,
TOR2A, KCNN4, ENSG00000279174, MYO18B, DHRS4-AS1, SPESP1, ENSG00000237301, GREB1, AC068672.1, ENSG00000231160, TEKT4, FRS2, RNASE6, NECAB2, LIN37, DYRK2, VN1R38P, FMN1, UQCC4, PITX2, RRP1B, NAB1, RRAS, TP53I13, ZNF43

Factor: BRD9 (bromodomain containing 9)
